Transcription factor: Klf5 (Kruppel-like transcription factor 5) (part 3 of 3)
Species: Mus musculus
Database: TFLink, small- and large-scale evidence

Targets, continued:
Zcrb1, Msl2, Slc15a4, Myl6, Braf, Bmpr1b, Wdr44, En1, Adgrl1, Pdik1l, Slc66a3, Gins1, Ddx19b, Apold1, Fam111a, Cebpzos, Ppp1r14a, Pacc1, Artn, Dtd1, Bcap31, Mafa, Myh14, Tmem140, Zpr1,
Myo3a, Ist1, Ang, Phf20l1, Bop1, Qtrt1, Ncln, Plcg2, Tmem123, Kat14, Plxna2, Cept1, Cenpi, Kbtbd2, Vegfb, Ice1, Tbc1d2b, Gpr4, Rps3a1, Med19, Fnbp1l, Tsga10, Aasdhppt, Ipo9, Surf6,
Nars1, Mapre1, Zfp653, Noc4l, Rtcb, Tbcd, Adtrp, Gcsh, Sirt6, Kidins220, Sestd1, Oga, Tbc1d19, Plet1, Pafah1b3, Gtf2e1, Tbc1d8b, 4921513I03Rik, Tagln2, Cby1, Ube2d2a, Ifi35, Rpl5, R3hdm1, Npy1r,
Adss2, Zfp593, Phlpp1, Prkag1, Vps50, Kcnh8, Klhl11, Rabgef1, Esf1, Osbp, Mob3c, Dcaf11, Trappc6b, Krtap1-5, Mfsd12, Rab3b, Kcnc2, Snap23, Snapc1, Nenf, Rsrc2, Mgat4a, Barhl1, Prdm15, Pimreg,
Cacna2d1, Tm9sf3, Etv1, Tbck, Ptges, Ndufaf1, Bscl2, Cer1, Dnah14, Rbm46, Yme1l1, Abcf2, Klhl13, H2ac22, Rrm2, Gm20503, Gramd2b, Rbm12b2, Kpna2, Ube2f, Erp29, Runx2, Lpgat1, Mdm4, Cs,
Micu2, Natd1, Tsen2, Dnajc1, Serbp1, Deptor, Itgbl1, Oasl1, Dnaaf5, Ankrd28, Polr3b, Ldb1, Morn2, Tbc1d10c, Itpkc, Dnaja1, Usp37, Brpf1, Slc61a1, Slc30a6, Cxxc1, Ncor2, Lsm6, Zfp750, Git2,
Pck2, Garin1b, B3gnt5, Rabgap1l, Mtmr4, Mgat4b, Dapk3, Tjp2, Fscn1, Rmnd5b, Styxl1, Gtf2a2, Setd2, Fmnl3, Mrpl15, Crcp, Ropn1l, E030030I06Rik, B3gat3, Snapc5, Bpifb5, Rims2, Cdc42bpa, Zfp113, Fbxw7,
Tmbim1, Mki67, Phldb2, Kdm5b, Pjvk, Coasy, Lrrcc1, Gfod1, Mgat2, Clhc1, Col1a1, Or5t18, Fam107b, Kctd6, Matr3, Zfp746, Chmp4b, Ngrn, Pkp3, Aldh1l1, Cbll1, Bcl9, Chd8, Or5d37, Slc35f1,
Polr2k, Wars1, Myo19, Hnrnpul1, Ano1, Egfl7, Tasor2, Axdnd1, Chd1, L1td1, Scarb2, Fubp3, Stx2, Zfp202, Gosr2, Ccl6, Ep400, Gpalpp1, Rcc1l, Or51a10, Insl6, Trim2, Nbea, Tlk2, Gramd1a,
Plod2, Tmem107, Slfn5, Slc17a7, Tmem186, Skic8, Zfp92, Commd4, Ubqln1, Hps3, Rcbtb2, Lrrc8e, Pip4k2b, Slc44a3, Cldnd1, Yipf3, Sel1l, Timm8b, Ppil3, Gm43720, Emsy, Tln2, Emc8, Anapc15, Prrt1b,
Ifnar2, Lamp1, Pax2, Wdr81, Drc5, Rps6, Kat6b, Mafg, Sema4d, Hjurp, Cwc27, Fryl, Cend1, Ncam1, Dll4, Zfp568, Nme7, Grm8, Ccdc68, E2f8, Npr2, Grwd1, Apool, H2-T24, Psap,
Arfip2, Plscr2, Pex13, Spata6, Rbm12, Acsbg1, Brd8, Sdhaf2, Cbr3, Iffo1, Usp25, Spata20, Slc35f2, Josd1, Pex6, Pop4, 4933415A04Rik, Nopchap1, Osbp2, Stx8, St3gal2, Nrbp2, Ighv8-2, Aifm2, Foxi3,
Dusp19, Brms1, Exo5, Nod1, Maip1, Eid1, Rnf14, Kars1, Ctr9, Cers5, Cenpe, Tmem131, Grip1, Synj2, Batf2, Gm28047, Scfd2, Tpd52l2, Eed, Zfas1, Galk2, Lama1, Nradd, Cwf19l1, Pakap,
Lhpp, Skor1, Dcakd, Wdfy1, Mrps5, Zfp282, Mtarc2, Arih1, Cfl1, Dmac1, Sec13, Plcb3, Smg5, Usp44, Bmi1, Mttp, Zdhhc17, Lmo7, Mia2, Fundc1, Ap1b1, Hnrnpf, Dhrs7, Fntb, Lhx9,
Chac1, Terb1, Mrps34, Itga9, Letm1, Ascc1, Xrcc5, Ppp4r1, Tmem138, Gsap, Tet2, Pgd, Stard4, Terf2, Tedc1, Slc48a1, Agap1, Dnajc21, Ddit4l, Tex19.1, Lyrm1, Ccdc57, Nop2, Sec24c, Txn2,
Lratd1, Nup93, Atp5f1c, H2ac13, Zfp212, Rragd, Plrg1, Ski, 2310003L06Rik, Ubc, Ssr3, Gas2l1, Exoc1, Csrp1, Ncbp2as2, Nipbl, Dzank1, Slc35b4, Plxnb2, Tax1bp3, Gtf3c5, Pmpca, Uqcc3, Mmp24, Peg10,
Aacs, Tor2a, Atp5f1d, Nid1, Agl, Aire, Mapk14, Ccnd2, Mkrn1, Galt, Stau1, Chpf, Mex3c, Synrg, Rpl26, Fbxl13, Rsph3a, Dact2, Trpc4ap, Prdm5, Hmg20b, Edc4, Ccdc102a, Espl1, Dnai3,
Slpi, Gpc6, Tmem126b, Grsf1, Gm11042, Xndc1, Tmem245, Vstm5, Spa17, Anxa2, Prpf4, Nt5c2, Kirrel2, Raph1, Mbnl2, Rxylt1, Pi4ka, Tti1, Arid1a, Noa1, Gatd3a, Ppm1h, Msto1, Ndufaf7, Tnfsf9,
Iscu, Tube1, Brsk1, Pip5k1a, Socs1, Gm5617, Tbc1d31, Zbp1, Echdc3, Pafah2, Tmem176a, Xkr8, Acd, Cirbp, H2az2, Col4a2, Ano8, Tpd52, Gm28557, Nop9, Il4ra, Mrs2, Spire2, Tulp2, Tmie,
Plekhg2, 1700102P08Rik, Trmo, Uqcr10, Rnpep, Actr2, Fam110a, Fbxo9, Shroom2, Tmc6, Zfp763, Ntng2, Pak2, Stk3, Tyro3, Prpf40a, Elf2, Dusp10, Sar1a, Mrm1, Slc2a10, Zfp91, Hp1bp3, Ddx51, Gdi2,
Mkx, Baiap2, Golgb1, Aox1, Clk2, Lrp1, Inpp1, Ddc, Birc6, Suox, Gclc, Jarid2, Sema3d, Nol4, Psph, Ube2k, Eif4enif1, Slc30a5, Ubqln4, Nav2, Virma, Trpm5, Parp3, Zzef1, Mrps10,
Crem, Tmem184c, Rab40c, Ccdc9b, Nosip, Plekha5, Osbpl9, Dars1, Gng4, Dpagt1, Rapgef1, Dsg2, Nt5m, Adprh, Eaf2, Lzts1, Irf9, Slc47a1, Rnf6, Rabggtb, Cc2d2a, Gsto1, Fam220a, Gata3, Pabpc1,
N4bp3, Unkl, Or5w17, Exosc10, Nup54, Copb2, Abca14, Pgghg, Kif2c, Fam131a, Cmas, Ciao1, Gpat3, Sos2, Kazald1, Gk5, Efhc1, Smoc2, Rbbp8nl, Cryzl1, Hexim2, Sgcd, Gm20521, Cdc42ep5, Ppm1d,
Ncbp2, Ssrp1, Chmp2a, Hcn4, Rlim, Gm21974, Kctd21, Cks1b, Acadsb, Sdc1, Zfp386, Dynlt2b, Pou6f1, Epn3, Tbce, Efemp2, Tle2, Tmem74, Rnf225, Mrgprf, Orc5, Eipr1, H4c1, Or5t15, Kctd9,
Bend5, Akap9, Fam161a, Tmed9, Ppm1b, Atg10, Amt, Gabarapl2, Tst, Hacl2, Kcnh1, Tuft1, Pcyox1l, Irf2bpl, Zfp9, Nfil3, Fras1, Asxl2, Tspan15, Ankrd10, Tmem94, Prpf3, Usp9x, Ahsa2, Myc,
Arl14ep, Phlda3, Arfgef1, Timp3, Zranb3, Trp53bp1, Casp1, Mcam, Nrxn2, Atg101, Pfn4, Pcdh1, Abca7, Sumo3, Magohb, Dram2, Selenoh, Dimt1, Tuba1b, Tob1, Tbx15, Mef2b, Lamc1, Rnase4, Rnf10,
Sfr1, Ppp1r12a, Mymx, Ttc12, Cpne1, Sntg2, Aurka, Map4k1, Psmb2, Nfatc3, Slc7a3, Hsd17b4, Scgn, Ppp1ca, Mertk, Ttc41, Hspe1, Mapkbp1, Duoxa1, Nmnat1, Ap3s1, Ssbp1, Kif3b, Nme4, Gabarap,
Klhdc8b, Kank4, Zfp971, Cpsf4l, Riox2, Ubr3, Lrfn2, Myl12b, Tcl1, Eci1, Arid3a, Pnisr, Romo1, Slc68a1, Ankrd42, Klhdc4, Ube3b, Usp34, Tbccd1, Itga4, Sergef, Chrnb4, Fosl1, Pstpip1, Nhs,
Ralgapa2, Tet3, Neurl1b, Epn1, Plpp3, Arpc5l, Pik3r5, Orm1, Exoc8, Tsen54, Wac, Tdh, Aen, Oxsm, Zfp143, Fam120a, Ralb, Pycr1, Vpreb1a, Ubqln2, Mis18a, Phldb1, Magi3, Magoh, Brat1,
Mapk6, Stpg2, Gm10800, Cimip3, Cops4, Msh2, Map1lc3a, Clec12a, Lsm10, Ube2d1, A930002H24Rik, Vwa3b, Rmdn3, Yae1d1, Dpp3, Rab10, Hck, Rnf170, Zfp334, Lins1, Csnk1e, Naa15, Trps1, Cox7a1, Nomo1,
Tmprss13, Nexn, Negr1, Eef1g, Bptf, Mettl21a, Catsper2, Arhgap36, Topbp1, Arg2, Swap70, Sun1, Ogdhl, Nacc1, Kitl, Lmna, Ankrd13a, Wfikkn2, Dnah3, Rpl10, Rps2, Nagk, Ivns1abp, Asb15, Rnf212,
Uqcc2, Gatb, Cpd, Jmjd1c, Rpp38, Chit1, Zscan12, Msi1, Stard9, Setd3, Frs2, Zfp882, Tars1, Zbtb10, Rmnd5a, Zeb2, Nadsyn1, Tdrd3, Jmjd4, Abhd6, Slc2a3, Gpc3, Pxmp2, Itpka, Atn1,
Tpm2, Gale, Dyrk1b, Socs3, Ppp1r10, Mob4, B4galt7, Lrrc31, Scrib, Ripk4, 4833439L19Rik, Knstrn, Hmgxb4, Loxl4, Crtc1, Calm1, Mical1, Tmem95, Syt6, Mmp11, Prss36, Lrr1, Tbc1d9b, Gtf3c2, Mgme1,
Ginm1, Sumf1, Plxnc1, Nherf1, Rad54l2, Rfxank, Ssu72, Zfyve1, Adamts16, Rttn, Nfs1, Gne, Sympk, Uba52, Grk6, Mpnd, Wdpcp, Krt19, Rer1, Dido1, Dhrs11, Txndc15, Arl2bp, Clp1, Bcs1l,
Xrcc1, Zfp54, Chga, Mzt2, Phf13, Gys1, Dck, Preb, Snx17, Spata33, Prpf38b, Rarg, Sh3kbp1, Lamtor1, Bcap29, Cwc22, Prmt9, Kif13b, Acadm, Atp6v1b2, Polr2b, Zfp605, Orm3, Sh3rf1, Patz1,
Tmem216, Pcdhgc4, Nfe2l2, Rps14, Cyb5r4, Abcd4, Atp7a, Hnrnpl, Ganc, Prkaca, Itgav, Dtymk, Pcyox1, Pwp1, Nedd8, Arl6ip5, Cenpv, Fbxo5, Haus5, Pign, Usp40, Tmem68, Rnf103, Tbcb, Cers6,
Gjb4, Jak2, Ccdc85c, Csnk2a1, Ucp2, Eri3, Cnnm3, Gm21985, H2ac6, Ttc33, Ccdc50, Tada2b, Mcfd2, Stx5a, Hexim1, Aagab, Dmbt1, Ogfod3, Cramp1, Gm5447, Nhlrc2, Eif2ak1, Steap4, Mreg, Glt28d2,
Trio, Tbc1d13, Pkn1, Arap2, Yeats4, Tle1, Slbp, Slc8a2, Habp4, Tenm3, Agfg1, Il1rl2, Lars1, Nr4a1, Efl1, Exosc2, Rnf227, Tyw2, Cab39, Gprin3, Ltf, Amer1, Tmem69, Znhit2, Nckipsd,
Map10, Enkur, Lin9, Srsf5, Gata4, Rnf111, Arhgef4, Map1a, Ift70b, Dbn1, Adap1, Tor3a, Sdc3, Rimkla, Trmt1, Klk10, Hmcn2, Met, Zfp560, Sphk2, Hspa12a, Sh2d3c, Rrp1, Sugp1, Ctdspl2,
Sfrp1, Tut4, Gli1, Pcmt1, Nbas, Abcb1b, Fam120c, Rab2b, Cep78, Dnai2, Gm20604, Fxyd4, Gmpr2, Mms22l, Trim56, Pias4, A930033H14Rik, Abl2, Nfx1, Kctd4, Naa38, Plce1, Zbtb25, Dynll1, Nus1,
Tnfaip3, Golga4, Chchd7, Tmem97, Enpp5, Mtf2, Trpv5, Stk40, Med18, Cpq, Vps13a, Unc5a, Tmtc1, Gls2, Lsm14b, Morn1, Bcdin3d, Tnni2, Afg3l1, Amdhd1, Cndp2, Abraxas1, Cyth1, Cflar, Ppm1g,
Anxa4, Lhx3, Prr5l, Mtss2, Tmem147, Wrnip1, Timm44, Pld3, Slc16a6, Ubtd1, Calcrl, Nnt, Nkx2-9, Thoc3, Srl, Carmil1, Cpsf2, Fgf4, Dmc1, Ift25, Zfp940, Rnls, Agtr1a, Hr, Tesk2,
Mbtd1, Txndc12, Them4, Ankrd35, Edn1, Lrp4, Sult2b1, Eif3e, Ssmem1, Cap1, Rnf217, Klhl7, Trabd, Tmf1, Mcoln1, Ppp2r2b, Slc23a2, Klhl28, Abracl, Serpinb9b, Psmb7, Apoo, Prelid1, Mgst3, Dync2h1,
Cyrib, Lypla2, Abcc1, Gstcd, Zfp385b, Efhc2, Scfd1, Gen1, Ube2d3, Armh3, Scamp5, Nfxl1, Slc35a2, Il1rl1, Nt5c1a, Tex26, Znrf1, Adpgk, E2f3, Atp13a3, Dcbld2, Atp6v0a1, Pald1, Nqo1, Nkap,
Rad51, Mob1a, Fam234a, Ksr2, Dusp11, Nr1d1, Brox, Tcof1, Kansl3, Rgs2, Usp13, Mesd, Tmem160, A630023A22Rik, Prkacb, Gm26938, Get3, Adamts5, Pbx3, Heatr6, Ash2l, Cdc73, Gata2, Mmgt2, Tlcd1,
Med13l, Plscr1, Hsp90b1, Enpp4, Supt16, Ehd2, Aebp2, Dhrs7b, Bahd1, Ppp1r3e, Spata31d1b, Wdr75, Pdss2, Ascc2, Lypla1, Bicc1, Edn2, Brd7, Ranbp2, Rbck1, Smtn, Polr1b, Thyn1, Ezh2, Cerkl,
Nphs1, Cnn3, Herc4, Pcbp2, Stx17, Nkiras2, Ppp2r1a, B630019K06Rik, Kcnq1, Pet117, Gpr68, Smpd5, Peli1, Mmut, Fbxl8, Rpusd2, Eif5b, Zfp414, Rchy1, Acvr1b, Spred1, Tnfsfm13, Acer2, Pitpnm2, Cd59a,
Piwil1, Myo1a, Mtx1, Atf7, Hspd1, Thap1, Taok3, Banf1, 9530068E07Rik, Nudt1, Gdpgp1, Vps54, Snip1, Trim68, Sae1, Lmnb2, Ubap2l, Pura, Gm14137, Dmtf1, Cracr2a, Hs6st1, Orai2, Med9, Galnt4,
Tmem79, Selenoo, Tafa3, Plekhh3, Aph1a, Cdkn1c, Zfp248, Mpp7, Efna2, Pdlim1, Exoc5, Rasgrf2, Trpt1, Grina, Tsc1, Glrx3, Arhgef19, Znrd2, Mfsd8, Pno1, Gpatch3, Hps6, Cct8, Hsf4, Rnase10,
Srrm2, Islr, Zkscan8, Srp19, Gfpt2, Srf, Fzd10, Ptpn2, Ror2, Ppp1cc, Ccdc40, Tex10, Pemt, Slc12a7, Rab15, Prickle2, Mdh1b, Gsr, Lpar5, Iqank1, Gng2, Twf2, Odr4, Ndufa2, Ankrd12,
Tsku, Dnajc13, Dnpep, Tmem214, Gtf2i, Cyp39a1, Tbc1d24, Nsun6, Osbpl2, Zfp787, Tyw3, Usp10, Zfp707, Cox19, Atp5pb, Tcp11l1, Hibadh, Wbp2, Crb2, Pla2g5, Hspb2, Sez6l2, Lmbrd1, Fitm2, Cnksr3,
Fyb1, Tmc7, Dtd2, Smurf1, Adam22, Cpt1b, Mrpl2, Clec2g, Kctd19, Krt8, Hdgfl2, Smo, Prph, Trpm4, Fbxl9, Tprg1l, Slc9a3, Zfp90, Ptrhd1, Spsb3, Rsf1, Rbm7, Cspp1, Cpxm2, Eif3h,
Foxh1, Efcab11, Vps26a, Klhl18, Prpf6, L3hypdh, Rab3ip, Rybp, Castor2, Hexd, Apbb1, Nadk, Wwtr1, Themis, Nme6, Syngap1, Acnat1, Sptlc2, Ywhah, Bbx, Brd9, Setd1a, Zfp61, Txn1, Esrra,
Rpl32, Actr3b, Ddx60, Katnb1, Cercam, Sla, Ankrd40, Ap2a1, Uevld, Zfpl1, Hormad1, Slc41a1, Exosc3, Foxp4, Rnf25, Suds3, Napb, Cep44, Aip, Lgals8, Spag16, Mbd3, Ercc2, Phf7, Zfp712,
Nxt1, Hoxb9, Ptpn9, Drg1, Acot1, Taok1, Ost4, Fbxo4, Herpud1, Sertad4, Tgif2, Acsf2, Cfap44, Fabp4, Akap11, Anxa6, Oxnad1, Dusp12, Gnb1, Hmgcs1, Pcyt1b, Clvs2, Jmjd6, Mras, Gm14412,
Top2b, Ap2b1, Gabarapl1, Fam219a, Rab3il1, Socs6, Immt, Lgals4, Pdlim5, Gcc1, Gmfg, Vsir, Clic3, Spred3, Rasgef1b, Ccng2, Dhx40, Snrpb2, Shcbp1, Gtpbp2, Marchf9, Csf2ra, Mydgf, Kdelr3, Polr1has,
Miga1, Apc, Fbxo15, Folr1, Lrp3, Stx18, Srpra, Desi1, Brd4, Eddm13, Uvssa, Brd10, 2010109A12Rik, Mapk3, Gipc1, Usp32, Hsd17b7, Slc9b2, Creld1, Stambpl1, Nufip1, Aars2, Fzd6, Mfap5, Snapc3,
Lats2, Trav13-2, Cabcoco1, Rubcn, Ing5, Ift88, Itgb1, Ccdc47, Syt7, Cabin1, Als2cl, Eif1ax, Crls1, 1810024B03Rik, Ppp3cb, Lfng, Xrcc2, Kmt2e, Rars2, Tep1, Paip2, Ramp2, Supt5, Nup133, Cplx1,
Ercc1, Nup37, Tuba4a, Tmem185a, Gpr20, Foxred1, Dennd2d, Cyld, Slc4a2, Tcaim, Entrep3, Cplx4, Rc3h1, Iqsec1, Elf4, Chd3, Tab3, Rhot2, Hlx, Sec11c, Stac2, Map3k2, Shank1, Ctcf, Akt2,
Usf2, Cdipt, Sgce, Pea15a, Mau2, Igf2bp3, Tlcd2, Prx, Ccdc146, Cenpb, Antxr1, Mrpl57, Lrrc72, Cdca2, Rab5a, Zfp566, Tut7, Il33, Ptk2, Rasgrp3, Eif2ak3, Ttc39a, Ccdc159, Chst15, Pxdc1,
Trip6, Ccdc62, Mcph1, Sppl2a, Dlc1, Nid2, Tspan1, Lyrm4, Lect2, Bcl3, Klf5, BC024978, Blzf1, Metap1, Adgre5, Unc13a, Nxt2, Myf5, Cct4, Or55b3, Sugp2, Pxylp1, Fmnl1, Rab30, Lrrc8d,
Gns, Cfap97d1, Phf1, Stxbp3, Vapb, Wdr24, Cfap57, Rpl23, Tcn2, Dusp4, Agk, Ggct, Fam149b, Fbxo25, Trip13, Cd63, Kif20b, Tmem230, Polg2, Fos, Sgms1, Ctxn2, Ccni, Thbs3, Dram1,
Azin1, Ppig, Tango2, Cpeb3, Inppl1, Tsc22d3, Eef2k, Fpgs, Ablim1, Slc45a3, Rps6kc1, Col18a1, S100pbp, Pik3r3, Slc25a15, Xpot, Dnm1l, Zfp229, Krt18, Gin1, Rit1, Tob2, Fam204a, St6gal1, Cutal,
Rpl27, Tnnt2, St7l, Acsf3, Ppp4c, Mettl4, Slc5a6, Foxj3, Ccdc163, Sap30, Dennd4a, Vps35, Wif1, Psmd1, Usp43, Pde7a, Ltv1, Chst13, Btbd10, Tcerg1l, Cul3, Tspan18, Tec, Gtf2h2, Ptpn14,
Kat8, Hcn3, Srp54a, Nfasc, Tnks2, Hes2, D930048N14Rik, Rpl4, Mknk1, Mapkapk3, Slc37a3, Tmem43, Cacng3, Mrpl14, Stag3, Dnajc22, Zcchc7, Mov10, Fndc11, Cebpa, Itga2b, Fam169b, Zyg11b, 6430548M08Rik, Tns4,
Peg12, Cyp2j13, Tex13c2, Fam187b, Ivl, Ppcdc, Sema3f, Rbfa, Bbs2, Tmem115, Vdac3, Tent5d, Sh3pxd2b, Zfp40, Diaph3, Ap5z1, Dcbld1, Aldh3a1, Wasf2, Esrp2, Appl1, Tubgcp3, Nsun2, Msh6, Cdca7,
Ccnd1, C2cd2l, Sult1d1, Ppib, Ampd3, Ifitm6, Pik3ip1, Zdhhc16, Ciz1, Pepd, Cnot1, Aup1, Polr3d, Dgat1, Fkbp9, Wfdc3, Pnma1, Pear1, Emc1, Dad1, Sec31b, Wdr90, Moxd1, Pip4k2c, Chmp3,
Sart1, Ptgr3, Eif4a2, Snap47, Smu1, Incenp, Sp6, Cdkn1b, Tnfaip8, Coa8, Tmem33, Xpo6, Thnsl1, Akap10, Ppa1, Arpc1b, Gpc2, Trappc11, Nsd2, Vps37a, Spink1, Slc25a25, Repin1, Mcur1, Cyb5d1,
Prr14l, Spring1, Ipo11, Greb1, C3ar1, G3bp1, Entpd6, Pyurf, Gstm1, Slc35h1, Vcl, Rprd1a, Rpia, Nr5a2, Dlx4, Eif3k, Cdh6, Rps21, Prim2, Igsf9, Abl1, Ints6l, Izumo4, Hmgcr, Apmap,
Arid2, Serpinb1c, Sigmar1, Mapk8ip2, Cpsf6, Ark2c, Dnm1, Ube2w, Osbpl8, Fn3k, Ift20, Ccnc, Nmt2, Slain1, Slc35b1, Tbc1d1, Gskip, Scml2, Bpifc, Ctsa, Caml, Gramd4, Cdc20, Asb7, Cep162,
Pcnp, Eif1ad, Msln, Epg5, Mfsd11, Vsig10, Foxn2, Ftl1, Ficd, Timm8a2, Dnmt3b, Hgs, Thap12, Rpl11, Hsd11b1, Tmem175, Mthfd2, Wdfy2, Zfp385a, Adora2b, Cpm, Mocs3, Pbrm1, Prelid3b, Ubn2,
Rgs12, Aimp1, Rc3h2, Foxred2, Ift27, Pbx1, Ints1, Slc15a3, Ing4, Ddx31, Flna, Tceal9, Zfp280d, Gm20390, Chst10, Ctdspl, Cgref1, Cmklr2, Khdrbs1, Gprc5a, Gatad2a, Tmem205, Txlnb, Olfm1, Cuedc1,
Pcyt2, Ubald2, Tnrc6a, Plekho2, Noc3l, Rfx3, Erp44, Aqr, Pole4, Cds2, Gtf3a, Cstf2t, Abca3, Bbs1, Zfyve19, Myh4, Sntb2, Slc10a3, Pfkfb3, Inpp5e, Wdhd1, Acvr2b, Degs1, Ebi3, Srrm4,
Dcaf6, Cnst, Nrbf2, Peak1, Parp2, Gtf2h1, Yipf2, A4galt, Exd1, Cxxc4, Dmrt1, Cdh10, Nkapd1, Klk1b22, Cdh1, Slc5a3, Ube2l3, Itgb1bp1, Camkv, Donson, Gcfc2, Robo4, Vps4b, Ngdn, Sptan1,
Insrr, Rassf4, Pak3, Arl8a, Ksr1, Gtf2a1l, Coq10b, Slc25a38, Ciao3, Serpini1, Cyren, Ywhae, Vcf1, Trappc8, Zfp639, Mbtps1, Bcar3, Traf4, Coq9, Agpat2, Syt1, Wdr19, Septin7, Cdk19, Cdk17,
Arap1, Tns2, Xxylt1, Ncoa4, Rhobtb3, Sugct, Rgma, Pa2g4, Tmed7, Foxa2, Mrps31, Ak9, Adnp, Paxx, H2ac7, Pgm2l1, Map7d1, Nedd1, Htr1d, Rab37, Zfp748, Pfkfb1, Smg7, Mapkapk2, Hsf1,
Bnip3l, Ctnna1, Rsph3b, Srfbp1, Rnf40, Asns, Tbc1d9, Tnfrsf13c, Ddx20, Taf6, Pipox, Arfgap3, Eln, Hipk3, Cabp1, Capn2, Rad51ap2, Dpt, Kif9, Lrrc46, Acat3, Cxcl12, Pfas, Rpl35a, Gstz1,
Zfp777, Ube2o, D630011A20Rik, Jade1, Gnb4, Arhgef10l, Prepl, B9d2, Gm10720, Cited2, Fam13c, Ncdn, Ppic, Fbxo27, Slc39a13, Or8k3, Ncald, Coxfa4, Mageb16, Gtf2a1, Gltp, Mrpl32, Prokr2, Itgb4, Aldh9a1,
Frmd4a, Clic4, Mob3a, Ifnar1, Cldn12, Abhd11, Klf8, Pphln1, Agap3, Smyd5, Socs4, Eml2, Zfp710, Rab42, Syk, Thumpd3, Psmd3, Nos2, Erlec1, N4bp2l2, Mkrn2, Tor1aip2, Uso1, Acss1, Atf3,
Rab8a, Dnajc11, Tspan12, Senp2, Ndufb6, Opn3, Ypel1, Vhl, Ak2, Set, Gnl3, Mgat4f, Spryd3, Osgepl1, Ss18l2, Sh3gl1, Evl, Rad18, Klf13, Klk9, Ak8, Eprs1, Il20rb, Eps15, Ugt2b36,
Vps9d1, Pdzd9, Timeless, Abitram, Kcnq3, Xpnpep3, Zdhhc4, Zbtb12, Krtcap3, Itga5, Nusap1, Ctsl, Mpv17l, Trp53i13, Mitd1, C1ra, Klc2, Dtx4, Ddx25, AU041133, Vps52, Stoml2, Atraid, Arf3, Dlst,
Zfp446, Dcaf17, Syngr1, Rbm8a, Tab1, Mien1, Susd1, Vgll3, Rusf1, Dpp7, Pax6, Rab1b, Pla1a, Fank1, Hmgb1, Rabl2, Rnpepl1, Dnali1, Nol7, Zfp335, Wnk1, Nfkbia, Slc25a4, Tfb2m, Cope,
Tbc1d5, Smim10l1, Agfg2, Fra10ac1, Cmtm6, Selenof, Pcbp4, C8g, Pmpcb, Nr6a1, Gm26920, Rps18, Apoe, Bet1, Rrp9, Lamb3, Mettl15, Msantd3, Haus8, Zfhx2, Tbrg4, Cic, Wdr59, Dennd5a, Ptpn21,
Tnip2, Brca2, Ssr1, Tbx3, Hps1, Slc6a7, Steap1, Lag3, Zbtb7a, Srrd, 2200002D01Rik, Shq1, B4galt6, Mpc1, Traip, Slc22a23, Gm21411, Eif3j1, Hdlbp, Slc22a5, Atrn, Atp12a, Limk1, Svop, Bloc1s2,
Klhl14, Ptgs1, Itgb3, Map1lc3b, Adora2a, Tbc1d2, Rpp14, Agpat3, Lsr, Atf1, Dpp9, Crocc, Sgsm3, Sirt1, Nemp1, Slc20a2, Slc25a31, Cdk7, Tfip11, Unc45a, Mycbp, Inpp4a, Hoxd4, Nbr1, Prdx6,
Haus6, Rigi, Klf4, Spag17, Bmf, Grin2a, Atxn1l, Trmt1l, Cntd1, Tas2r41, Mrps17, Pcif1, Cops2, Usp22, Mpz, Aggf1, Vcan, Kif11, Poll, Psen1, Ccnyl1, Arl4a, Zbtb7b, Tomm40, Erlin1,
Tshz3, Iqgap1, Zfp60, Krabd3, H3-3a, Tfe3, Fmn2, Cep170, Klhl17, Tfg, Plekhg3, Pdgfrb, Fbxo3, Lysmd3, Crmp1, Slc6a12, Ptgfr, Ctsw, Rmnd1, Dmrt3, Dhdds, Actb, Grb10, Pprc1, Zfp809,
Chfr, Csnk1g1, Abcc4, Rdh11, Ndufa10, Fdx2, Nr0b1, Neurod1, Ark2n, Camk1d, Bax, Khdc4, Pbld2, Nckap5l, Tpm4, Eif4a3, Phf3, Serpina3m, Hdac6, Fam229b, Spag4, Dgat2, Mus81, Ankrd1, Pold3,
Tatdn3, Grcc10, Usf3, Clk4, Hdgf, Dab2, Rbm14, Gpr12, Cacybp, Btbd7, Grb2, Dhx34, Dus4l, Timm8a1, Eef2kmt, Ubb, Katnip, Usp16, Ddx59, Ncmap, Sox12, Gtpbp4, Ly6g2, Rpf2, Cinp,
Mfap1b, Pds5b, Ogfod2, Ints10, Alg9, Naa25, Mcoln3, Cox7a2l, Rbpj, Polr3k, Utp23, Ssr2, Tlr8, Psma7, Gid4, Pitpnc1, Riiad1, Net1, Retn, Nfkbiz, Fxyd3, Aida, Steap2, G430095P16Rik, Arhgap22,
Thada, Scyl1, Tfec, Llgl2, Ank3, Gpc4, Tefm, Pon2, Prmt3, Polk, Gpkow, Mnat1, Ran, Chchd5, Glra1, Amfr, Slc37a2, Sec23b, Aanat, Gli2, Mrtfa, Hnrnpab, Khsrp, Spop, Rac1,
Zhx3, Pskh1, Gmfb, Arhgap1, Selenow, Tubgcp6, Hecw2, Ank2, Per1, Marf1, Ggta1, Hivep3, Smox, Agrn, Foxr2, Osbpl3, Tmem41b, Nmbr, Zscan21, Slc35b2, Mgat1, Slc27a3, Osbpl6, Phip, Rnf39,
Ticam1, Necap2, Ppp1r16a, Tlk1, Rce1, Trappc1, Ptpn6, Cnksr1, Mbd6, Col28a1, Esyt2, Nsmce3, Tlr3, Epb41l4a, Dcaf8, Fam171a1, Denr, Zfp612, Cbx5, Zc3h11a, Coro7, Etfdh, Krit1, Apela, Pde9a,
Smg6, H1f4, Tcf25, Hddc2, Zfp512b, Inf2, Cr1l, Smarca4, Cilk1, Trim36, Mocos, Rtn3, Parvb, Selenop, Aunip, Mllt6, Hadhb, Apod, Mapk8, Sspo, Exoc7, Znhit1, Ccnl1, Slc1a7, Mlh3,
Ssc4d, Snx11, Zfp729b, Rtn4, Sema6c, Crip2, Hspa5, Slc8b1, Fcrlb, Trappc14, Sdhaf4, Vma12, Xpo4, Mrc2, Hipk2, Dnmt3l, Slc16a5, Hycc2, Ccdc63, Syt2, Csad, Ttf1, Khdrbs3, Ddhd2, Milr1,
Slc45a4, Eif1a, Pex11g, Neil3, Umad1, Chrna1, Lrrc57, Vwa1, Thap4, Samd9l, Flvcr1, Sack1h, Ubr4, Pecam1, Topaz1, Arv1, Dnai1, Mettl23, Bola3, Czib, Nr1h3, Ugt8a, Mlip, Mvp, Rbpms,
Cfap263, Syde2, Septin9, Apba2, Slc68a2, Arl16, G6pc3, Gm37240, Abi2, Uhrf1, Ice2, Cpap, Asah1, Arhgap33, Skp2, Pld1, Ttc4, Kynu, Ppp1cb, Cln3, Gfod2, Prl6a1, Pi16, Bloc1s4, Bnip3,
Krt80, Igf2bp1, Tmem125, Lyz2, Ctnnal1, Nup107, Maged2, Prim1, Smpdl3b, Pdrg1, Flot2, Spata31d1a, Ndrg1, Procr, Bcl9l, Rasa4, Rbm39, Xpc, Ehd1, Mdk, Gsn, Cops7a, Ptch2, Mospd3, Nae1,
Misfa, Vstm2l, Mlf1, Maml3, Cpne4, Ik, Ubac2, Ica1, Kmt2b, Tmem248, Aftph, Lpcat3, Cib2, Csnk1g3, Elf3, Hykk, Scn2a, Arl2, Hnrnpd, Micos13, Zfp383, Rpl17, Palld, Got1, Tmem168,
Surf4, Mmel1, Agps, Kif3a, Eps8, Ro60, Fhip1b, Bnip1, Tnfrsf22, Cnnm4, Mrps18a, Zfp324, Zfyve27, Mapkapk5, Ptdss2, Slc25a35, Vezf1, Phlpp2, Mitf, Emc4, Styx, Slc6a6, Parp11, Cenpf, Ncoa5,
Cep152, Gnpda1, Got2, Tdrd12, Hcar2, E4f1, Uggt1, Crip1, Ssr4, Ugcg, Rragc, Mlst8, Dpcd, Stab2, Wnt5b, Itgb7, Exosc9, Cyb5a, Pot1a, Sf3a1, Cfap58, Fbln2, Rbmxl1, Zc3hav1, Mrps12,
Ms4a6b, Rrn3, Ajuba, Orc4, Lbx1, Zfp11, Mllt10, Tuba1c, Dnajb6, Asap2, Tmem161b, Ano6, Mad2l1, Sod2, Nmrk1, Capn12, Zfp36l2, Gid8, Sgsm2, Tle4, Hdac4, Fsd1l, Slc35g1, U2surp, Hnrnpc,
Dlk2, Atp6v1a, Gm5475, Trpm1, P4ha2, Eloc, Cyhr1, Ier3ip1, Klhl2, Tmem176b, Elob, H2ax, Trnau1ap, Kctd20, Fev, Zfpm1, Csk, Vmp1, Per2, Morf4l1, Tmem18, Tm9sf2, Gm4861, Sdhaf3, Lrrc2,
Eogt, Kcnh6, Gcat, Mprip, Mrpl55, Rhpn2, Lrp12, Dmap1, Naa40, Pdzd8, Prpf19, Ccdc124, Gm28434, Ccs, Fem1b, Trim72, Ywhag, Sned1, Eif3g, H2ac4, Ntf5, Klhl8, Acaca, Tspan13, Smpd4,
Helb, Tex264, Med6, Ift56, Dut, BC034090, Mylk3, Tcp1, Cfap251, Pgk1, Gm14325, Ptgr2, Tex15, Ehmt1, Dcp1a, Zfp287, Cln8, Tmem198, Gm21738, Tdo2, Fhdc1, Glipr2, Pomgnt1, Tmem109, Dennd4b,
Rab8b, Spc25, Clns1a, Fam78b, Gtpbp3, Pdcd4, Gfm2, St6galnac4, Zfp263, Rabgap1, Dcn, Cped1, Calm3, Rax, Gpatch2l, Sirt4, Il23a, Dusp23, Map6, Kdm5c, Tcirg1, Bivm, Flot1, Zscan10, Glo1,
Skil, Gtf2h3, Osbpl11, Adamts7, Myo1g, Mybl2, Eif2b4, Cactin, Aff1, Ltn1, Zc3hc1, Cables2, Ptpn23, Arhgap42, Ddx19a, Hmx3, Map3k4, Kcns2, Rbl2, Gpd2, Etfa, Mapk1, Pdcd2l, Disp2, Ccnk,
Yy2, Ctu2, Cd151, Ssh1, Tollip, Zfp438, Pde6c, Mrpl46, Endov, Gcnt2, Taf10, Zmym1, Cdh22, Dppa4, Pif1, Cul4a, Stx4a, Ca11, Lrfn4, Slco5a1, Cfap54, Fbxl4, Nampt, Galnt11, Phkb,
Ankrd45, Ndor1, Sec14l4, Fancl, Mfn2, Dph5, Prcp, Glt1d1, Supt4a, Lrrc26, Stat6, Stk36, Marchf7, Septin10, Mak16, Nsmce1, Slco4a1, Sec11a, Acp1, Sulf2, Polr1e, Uck1, Nrep, Hif1an, AW554918,
Acp3, Zfp346, Ntn1, Gba2, Lcn2, Rln1, Trak2, Inava, Vwa2, Pstpip2, Gtf3c6, Diaph1, Rusc1, Syce1, Mettl2, Mad2l1bp, Ap2s1, Sprr1a, Myef2, Vegfd, Eif4e1b, Tor1aip1, Fen1, Ercc6l, Ubald1,
Wwox, Chkb, Grpel2, Impa1, Gm28043, Cdc26, Ube2n, Camk2b, Il31ra, Kcnip2, Cbfa2t2, Saa3, Bcl7c, Kcnk3, Rapgef3, Psmc2, Scube2, Trim6, Abhd17a, Mettl13, Cpne9, Rab11a, Adipor1, Arpp19, Sec24a,
Spib, Senp3, Gtpbp6, Mycn, Cdc25a, Smad3, Rnf121, Saraf, Stfa3, Ndufaf3, Wdr17, Mul1, Tdrd9, Kank2, Kdm3a, Golm2, Map3k10, Gmip, Plekhg4, Eif3b, Rbx1, Cyth2, Mturn, Esyt1, Hibch,
Gsk3b, Atpsckmt, Zfp523, Capn15, Bace2, Adm, Otud7b, Etfbkmt, Spx, Zfp365, Aldh2, Pla2g2c, Map2k4, Tmem39a, Tpm3, Bag5, Cacng2, Rita1, Dnaja2, Osgin2, Cysrt1, Cenph, Rgs22, Vegfa, Lrrtm3,
Tspyl2, Nfyb, Nes, Hadha, Secisbp2, Otud5, Cog2, Ddx55, Pus7, Cd44, Tax1bp1, Carm1, Coch, Irx2, Rab44
